Autosomal recessive combined immunodeficiency due to IL6R deficiency
Homo sapiens, Orphanet rare diseases and associated genes

Identifier: ORPHA:656326
Parent terms: is a Genetic immune deficiency with skin involvement; is a Hyper-IgE syndrome; is a Immune deficiency with skin involvement

Associated genes (1):
- IL6R (interleukin 6 receptor): disease-causing germline mutation(s), PMID:31235509
